Organism: Homo sapiens
Source: Enrichr library PFOCR Pathways 2023
Set type: genes read from a pathway figure of a published paper
Resource: https://pfocr.wikipathways.org/

Genes (11):
- APOE (apolipoprotein E)
- CIAO3 (cytosolic iron-sulfur assembly component 3)
- KARS1 (lysyl-tRNA synthetase 1)
- KLKB1 (kallikrein B1)
- LAMA3 (laminin subunit alpha 3)
- PLG (plasminogen)
- PRND (prion like protein doppel)
- PRNP (prion protein (Kanno blood group))
- SPRN (shadow of prion protein)
- TNF (tumor necrosis factor)
- VPS54 (VPS54 subunit of GARP complex)

Gene set: PMC4151374 F2
Study: PMC4151374
